Organism: Homo sapiens
Source: Human Protein Atlas

Genes (317):
- A2M: (cell type enhanced, 1019.5 nCPM)
- ABCB1: (cell type enhanced, 507.4 nCPM)
- ABCG2: (group enriched, 142.0 nCPM)
- ABI3: (cell type enhanced, 40.2 nCPM)
- ACE2: (cell type enhanced, 68.0 nCPM)
- ACKR1: (cell type enriched, 896.0 nCPM)
- ACKR3: (cell type enhanced, 174.0 nCPM)
- ACVRL1: (cell type enhanced, 110.7 nCPM)
- ADAM15: (cell type enhanced, 172.2 nCPM)
- ADAMTS1: (cell type enhanced, 389.2 nCPM)
- ADAMTS4: (cell type enhanced, 150.9 nCPM)
- ADAMTS9 (ADAM metallopeptidase with thrombospondin type 1 motif 9): (cell type enhanced, 1365.5 nCPM)
- ADCY4: (cell type enriched, 39.2 nCPM)
- ADGRF5: (cell type enhanced, 401.5 nCPM)
- ADGRL4: (cell type enriched, 743.2 nCPM)
- ADM5: (cell type enhanced, 39.3 nCPM)
- AFAP1L1: (cell type enhanced, 230.1 nCPM)
- AKAP12: (cell type enhanced, 1618.9 nCPM)
- ANGPT2: (cell type enhanced, 553.9 nCPM)
- ANO2: (cell type enhanced, 819.0 nCPM)
- APLNR: (group enriched, 46.8 nCPM)
- APOL3: (cell type enhanced, 85.0 nCPM)
- APOLD1: (cell type enhanced, 308.5 nCPM)
- AQP1: (cell type enhanced, 740.7 nCPM)
- ARAP3 (ArfGAP with RhoGAP domain, ankyrin repeat and PH domain 3): (cell type enhanced, 88.5 nCPM)
- ARHGAP29: (cell type enhanced, 589.9 nCPM)
- ARHGAP31: (cell type enhanced, 397.9 nCPM)
- ARHGEF15 (Rho guanine nucleotide exchange factor 15): (cell type enriched, 74.5 nCPM)
- ART4: (cell type enhanced, 108.3 nCPM)
- AVPR2: (group enriched, 16.3 nCPM)
- BCL6B: (cell type enriched, 39.9 nCPM)
- BMPR2: (cell type enhanced, 1029.0 nCPM)
- BTNL9: (cell type enriched, 361.4 nCPM)
- BX004987.1: (cell type enhanced, 1.0 nCPM)
- C1QTNF9 (C1q and TNF related 9): (cell type enhanced, 5.3 nCPM)
- C20orf204: (cell type enhanced, 8.6 nCPM)
- C2CD4B (C2 calcium dependent domain containing 4B): (cell type enhanced, 227.1 nCPM)
- C2CD4C: (cell type enhanced, 5.7 nCPM)
- C6orf141: (cell type enhanced, 70.7 nCPM)
- CALCRL: (cell type enhanced, 948.8 nCPM)
- CARD10 (caspase recruitment domain family member 10): (cell type enhanced, 49.4 nCPM)
- CASKIN2: (cell type enhanced, 75.1 nCPM)
- CASP12: (group enriched, 21.9 nCPM)
- CAV1: (cell type enhanced, 942.6 nCPM)
- CCL21: (cell type enriched, 6468.6 nCPM)
- CCL23: (cell type enriched, 68.7 nCPM)
- CCM2L: (group enriched, 56.4 nCPM)
- CD300LG: (cell type enhanced, 68.1 nCPM)
- CD34: (cell type enhanced, 311.4 nCPM)
- CD93: (group enriched, 307.0 nCPM)
- CDH5: (group enriched, 243.7 nCPM)
- CHRDL1: (cell type enhanced, 109.5 nCPM)
- CLDN5: (group enriched, 1226.8 nCPM)
- CLEC14A: (cell type enriched, 328.6 nCPM)
- CLEC1A: (group enriched, 129.7 nCPM)
- CLEC3B: (cell type enhanced, 37.4 nCPM)
- CLEC4M (C-type lectin domain family 4 member M): (cell type enhanced, 12.3 nCPM)
- CLIC2: (group enriched, 110.7 nCPM)
- CNTNAP3B: (cell type enhanced, 162.7 nCPM)
- COLEC12: (cell type enhanced, 383.4 nCPM)
- CPLX1: (cell type enhanced, 43.0 nCPM)
- CSF3: (cell type enhanced, 144.5 nCPM)
- CX3CL1 (C-X3-C motif chemokine ligand 1): (cell type enhanced, 92.8 nCPM)
- CYP1A1 (cytochrome P450 family 1 subfamily A member 1): (cell type enhanced, 13.6 nCPM)
- CYYR1 (cysteine and tyrosine rich 1): (cell type enhanced, 420.8 nCPM)
- DCHS1: (cell type enhanced, 30.8 nCPM)
- DIPK2B: (cell type enriched, 279.9 nCPM)
- DLL4: (group enriched, 68.9 nCPM)
- DNASE1L3 (deoxyribonuclease 1L3): (cell type enhanced, 134.9 nCPM)
- DOCK6: (cell type enhanced, 144.4 nCPM)
- DOCK9: (cell type enhanced, 686.1 nCPM)
- ECSCR: (cell type enriched, 9.4 nCPM)
- EDNRB: (cell type enhanced, 193.0 nCPM)
- EFCC1: (cell type enhanced, 59.5 nCPM)
- EFEMP1: (cell type enhanced, 568.7 nCPM)
- EFNB2: (cell type enhanced, 297.9 nCPM)
- EGFL7 (EGF like domain multiple 7): (cell type enhanced, 574.3 nCPM)
- EGFL8: (group enriched, 3.9 nCPM)
- ELK3: (cell type enhanced, 469.9 nCPM)
- EMCN: (cell type enhanced, 971.0 nCPM)
- ENG (endoglin): (cell type enhanced, 642.6 nCPM)
- ENSG00000267140: (cell type enhanced, 1.1 nCPM)
- ENSG00000279073: (cell type enhanced, 14.8 nCPM)
- EPAS1: (cell type enhanced, 1356.1 nCPM)
- EPHB4: (cell type enhanced, 95.7 nCPM)
- ERG: (cell type enhanced, 559.5 nCPM)
- ESAM: (group enriched, 263.3 nCPM)
- ESM1: (cell type enhanced, 36.9 nCPM)
- EXOC3L1 (exocyst complex component 3 like 1): (cell type enhanced, 27.9 nCPM)
- EXOC3L2: (cell type enhanced, 59.5 nCPM)
- F2RL3: (group enriched, 97.2 nCPM)
- F8: (group enriched, 234.0 nCPM)
- FABP4: (group enriched, 1669.2 nCPM)
- FAM107A: (cell type enhanced, 186.2 nCPM)
- FAM110D: (cell type enriched, 107.1 nCPM)
- FAM167B: (cell type enriched, 92.5 nCPM)
- FAM43A (family with sequence similarity 43 member A): (cell type enhanced, 122.3 nCPM)
- FAT4: (cell type enhanced, 138.6 nCPM)
- FCGR2B: (cell type enhanced, 48.5 nCPM)
- FCN2: (group enriched, 42.9 nCPM)
- FCN3: (cell type enriched, 388.8 nCPM)
- FGD5: (cell type enhanced, 197.5 nCPM)
- FLI1: (cell type enhanced, 529.2 nCPM)
- FLT1: (group enriched, 1218.5 nCPM)
- FLT4: (cell type enhanced, 197.0 nCPM)
- FOXC2: (cell type enhanced, 81.0 nCPM)
- FOXF1: (group enriched, 26.0 nCPM)
- FXYD6: (cell type enhanced, 6.3 nCPM)
- FZD10: (cell type enhanced, 20.5 nCPM)
- FZD4: (cell type enhanced, 92.4 nCPM)
- GALNT15: (cell type enhanced, 135.8 nCPM)
- GALNT18: (cell type enhanced, 466.3 nCPM)
- GASK1B: (cell type enhanced, 153.4 nCPM)
- GBP4: (cell type enhanced, 83.1 nCPM)
- GDF3: (group enriched, 11.7 nCPM)
- GGT5: (cell type enhanced, 114.0 nCPM)
- GIMAP4: (cell type enhanced, 202.3 nCPM)
- GIMAP5: (cell type enhanced, 10.7 nCPM)
- GIMAP6: (group enriched, 87.0 nCPM)
- GIMAP7: (group enriched, 268.4 nCPM)
- GIMAP8: (group enriched, 112.2 nCPM)
- GJA4: (cell type enhanced, 79.4 nCPM)
- GJC2: (group enriched, 58.3 nCPM)
- GJD3 (gap junction protein delta 3): (cell type enhanced, 10.1 nCPM)
- GNAT3: (cell type enriched, 46.0 nCPM)
- GPIHBP1: (group enriched, 71.9 nCPM)
- GRAP: (cell type enhanced, 49.4 nCPM)
- GRAPL: (group enriched, 33.8 nCPM)
- HEG1: (cell type enhanced, 321.6 nCPM)
- HIF3A: (cell type enhanced, 285.0 nCPM)
- HLX (H2.0 like homeobox): (cell type enhanced, 28.7 nCPM)
- HOMER3: (cell type enhanced, 11.2 nCPM)
- HOXD3: (cell type enhanced, 88.0 nCPM)
- HOXD8: (cell type enhanced, 87.5 nCPM)
- HOXD9: (cell type enhanced, 44.1 nCPM)
- HRCT1: (group enriched, 78.6 nCPM)
- HS3ST2: (group enriched, 214.1 nCPM)
- HSPA12B: (cell type enhanced, 49.4 nCPM)
- HSPG2: (cell type enhanced, 585.7 nCPM)
- HYAL1: (cell type enhanced, 46.5 nCPM)
- HYAL2: (cell type enriched, 403.7 nCPM)
- ICAM1: (cell type enhanced, 507.8 nCPM)
- ICAM2: (cell type enhanced, 198.5 nCPM)
- IFI44: (cell type enhanced, 79.3 nCPM)
- IFI44L (interferon induced protein 44 like): (cell type enhanced, 116.6 nCPM)
- IGFBP4: (cell type enhanced, 628.2 nCPM)
- IL33: (cell type enhanced, 185.7 nCPM)
- IL6: (cell type enhanced, 221.9 nCPM)
- IL7: (cell type enhanced, 202.9 nCPM)
- INMT (indolethylamine N-methyltransferase): (cell type enhanced, 8.1 nCPM)
- ITGA1: (cell type enhanced, 351.0 nCPM)
- ITGA9 (integrin subunit alpha 9): (cell type enhanced, 519.8 nCPM)
- ITM2A: (cell type enhanced, 294.1 nCPM)
- JAG2: (cell type enhanced, 42.8 nCPM)
- JAM2: (cell type enhanced, 268.7 nCPM)
- JCAD: (cell type enhanced, 128.3 nCPM)
- KALRN: (cell type enhanced, 1324.3 nCPM)
- KANK3: (cell type enriched, 245.2 nCPM)
- KCTD12: (cell type enhanced, 284.3 nCPM)
- KDR: (group enriched, 240.8 nCPM)
- KIF25: (cell type enhanced, 13.9 nCPM)
- KLHL4: (cell type enhanced, 234.8 nCPM)
- LAYN: (cell type enhanced, 131.5 nCPM)
- LDB2: (cell type enhanced, 2327.2 nCPM)
- LDLRAD2: (cell type enhanced, 44.9 nCPM)
- LIFR: (cell type enhanced, 874.1 nCPM)
- LIMS2: (cell type enhanced, 199.9 nCPM)
- LMO2: (cell type enhanced, 262.4 nCPM)
- LOX: (cell type enhanced, 95.6 nCPM)
- LRCH2: (cell type enhanced, 63.9 nCPM)
- LRRC15: (cell type enhanced, 11.0 nCPM)
- LRRC32 (leucine rich repeat containing 32): (group enriched, 173.9 nCPM)
- LRRN4CL: (cell type enhanced, 19.8 nCPM)
- LYVE1: (group enriched, 566.5 nCPM)
- MAF: (cell type enhanced, 374.8 nCPM)
- MAP4K2: (cell type enhanced, 74.5 nCPM)
- MAPK11: (cell type enhanced, 25.7 nCPM)
- MCTP1 (multiple C2 and transmembrane domain containing 1): (cell type enhanced, 1397.0 nCPM)
- MEOX1: (cell type enriched, 62.3 nCPM)
- MEOX2: (cell type enhanced, 149.2 nCPM)
- MFAP2: (cell type enhanced, 3.1 nCPM)
- MLKL: (cell type enhanced, 69.7 nCPM)
- MMRN1: (cell type enriched, 2482.9 nCPM)
- MMRN2: (cell type enhanced, 188.0 nCPM)
- MRC1: (cell type enhanced, 407.6 nCPM)
- MYCT1: (group enriched, 149.2 nCPM)
- NES: (cell type enhanced, 101.7 nCPM)
- NEURL1B: (cell type enhanced, 108.4 nCPM)
- NHERF2: (cell type enhanced, 486.7 nCPM)
- NKX2-3: (cell type enhanced, 8.1 nCPM)
- NOS3: (group enriched, 56.4 nCPM)
- NOSTRIN: (cell type enhanced, 241.7 nCPM)
- NOTCH4: (group enriched, 17.9 nCPM)
- NOVA2: (group enriched, 68.9 nCPM)
- NPDC1: (cell type enhanced, 69.4 nCPM)
- NPR1: (cell type enhanced, 57.4 nCPM)
- NR2F1: (cell type enhanced, 350.1 nCPM)
- NR2F2: (cell type enhanced, 527.8 nCPM)
- NRN1: (cell type enhanced, 125.6 nCPM)
- NRP1: (cell type enhanced, 593.1 nCPM)
- NRP2: (cell type enhanced, 427.9 nCPM)
- NUAK1: (cell type enhanced, 255.7 nCPM)
- OIT3 (oncoprotein induced transcript 3): (cell type enhanced, 23.9 nCPM)
- OLFM1: (cell type enhanced, 100.8 nCPM)
- OLFML2A: (cell type enhanced, 52.9 nCPM)
- OR4D10: (cell type enhanced, 1.1 nCPM)
- PALD1: (cell type enhanced, 176.8 nCPM)
- PALM (paralemmin): (cell type enhanced, 108.0 nCPM)
- PALMD: (cell type enhanced, 425.5 nCPM)
- PARD6G: (cell type enhanced, 258.7 nCPM)
- PCDH12: (group enriched, 40.2 nCPM)
- PCDH17: (cell type enhanced, 218.2 nCPM)
- PDE2A: (cell type enhanced, 120.1 nCPM)
- PDGFB: (cell type enhanced, 88.8 nCPM)
- PDPN: (cell type enhanced, 175.0 nCPM)
- PECAM1: (cell type enhanced, 1148.4 nCPM)
- PGM5: (cell type enhanced, 532.9 nCPM)
- PIEZO2: (cell type enhanced, 343.5 nCPM)
- PIK3R3: (cell type enhanced, 69.3 nCPM)
- PKD1L1: (cell type enhanced, 56.4 nCPM)
- PKHD1L1 (PKHD1 like 1): (group enriched, 1442.4 nCPM)
- PKN3: (group enriched, 60.6 nCPM)
- PLAT: (cell type enhanced, 306.3 nCPM)
- PLEKHG1: (cell type enhanced, 740.3 nCPM)
- PLSCR4: (cell type enhanced, 462.1 nCPM)
- PLVAP: (cell type enriched, 583.5 nCPM)
- PLXND1: (cell type enhanced, 132.4 nCPM)
- POSTN: (cell type enhanced, 400.1 nCPM)
- PPFIBP1: (cell type enhanced, 1720.5 nCPM)
- PREX2 (phosphatidylinositol-3,4,5-trisphosphate dependent Rac exchange factor 2): (cell type enhanced, 444.6 nCPM)
- PROCR: (cell type enhanced, 199.7 nCPM)
- PROX1: (cell type enhanced, 611.7 nCPM)
- PTPRB (protein tyrosine phosphatase receptor type B): (group enriched, 866.5 nCPM)
- PTPRE: (cell type enhanced, 746.2 nCPM)
- PTX3: (cell type enhanced, 74.7 nCPM)
- RADIL: (cell type enhanced, 63.8 nCPM)
- RAMP2: (group enriched, 547.2 nCPM)
- RAMP3: (cell type enriched, 409.5 nCPM)
- RAPGEF3: (cell type enhanced, 85.6 nCPM)
- RAPGEF4: (cell type enhanced, 431.4 nCPM)
- RASIP1: (cell type enriched, 144.8 nCPM)
- RASSF9: (cell type enhanced, 106.2 nCPM)
- RBMS2: (cell type enhanced, 234.8 nCPM)
- RBP7: (group enriched, 377.0 nCPM)
- RELN: (group enriched, 632.5 nCPM)
- RHOJ: (cell type enhanced, 642.8 nCPM)
- RND1: (cell type enhanced, 144.6 nCPM)
- ROBO4: (group enriched, 131.5 nCPM)
- RPGR: (cell type enhanced, 242.9 nCPM)
- RUNDC3B (RUN domain containing 3B): (cell type enhanced, 145.9 nCPM)
- S1PR1: (group enriched, 164.5 nCPM)
- SCN3B: (cell type enhanced, 175.2 nCPM)
- SELE: (cell type enriched, 802.1 nCPM)
- SEMA3A: (cell type enhanced, 768.1 nCPM)
- SEMA3D: (cell type enhanced, 476.8 nCPM)
- SEMA3G: (cell type enhanced, 45.3 nCPM)
- SEMA6B: (cell type enhanced, 84.9 nCPM)
- SH2D3C: (cell type enhanced, 135.8 nCPM)
- SHANK3: (group enriched, 45.5 nCPM)
- SHE (Src homology 2 domain containing E): (cell type enhanced, 115.5 nCPM)
- SHROOM4 (shroom family member 4): (cell type enhanced, 214.2 nCPM)
- SLC5A4: (cell type enhanced, 15.7 nCPM)
- SLCO2A1: (cell type enriched, 576.9 nCPM)
- SMAD1: (cell type enhanced, 528.7 nCPM)
- SMAD6: (cell type enhanced, 147.5 nCPM)
- SNCAIP: (cell type enhanced, 217.4 nCPM)
- SNTG2 (syntrophin gamma 2): (group enriched, 386.9 nCPM)
- SOCS3: (cell type enhanced, 754.5 nCPM)
- SOST: (cell type enhanced, 2.2 nCPM)
- SOX17: (group enriched, 172.0 nCPM)
- SOX18: (group enriched, 268.4 nCPM)
- SOX7: (cell type enhanced, 2.8 nCPM)
- SPAAR: (cell type enhanced, 56.0 nCPM)
- SPARCL1: (cell type enhanced, 3262.3 nCPM)
- SPRY1: (cell type enhanced, 500.8 nCPM)
- SSH1: (cell type enhanced, 291.5 nCPM)
- STAB2: (cell type enriched, 229.0 nCPM)
- STARD8: (cell type enhanced, 35.6 nCPM)
- STC1: (cell type enhanced, 264.7 nCPM)
- STK32B: (cell type enhanced, 271.8 nCPM)
- STOX2: (cell type enhanced, 839.2 nCPM)
- SYT15: (group enriched, 9.1 nCPM)
- TACR1: (group enriched, 153.6 nCPM)
- TAMALIN: (cell type enhanced, 162.6 nCPM)
- TBX1: (group enriched, 347.8 nCPM)
- TCF15: (group enriched, 30.5 nCPM)
- TCF4: (cell type enhanced, 1659.3 nCPM)
- TEK: (group enriched, 321.2 nCPM)
- TFPI: (group enriched, 2526.5 nCPM)
- TGFBR2: (cell type enhanced, 890.2 nCPM)
- THBD: (cell type enhanced, 246.3 nCPM)
- THSD1: (cell type enhanced, 74.7 nCPM)
- TIE1: (cell type enriched, 206.8 nCPM)
- TIPE3: (cell type enhanced, 62.6 nCPM)
- TLL1: (cell type enhanced, 487.5 nCPM)
- TM4SF18: (cell type enhanced, 186.9 nCPM)
- TMEM100: (cell type enhanced, 60.5 nCPM)
- TMEM204: (cell type enhanced, 132.5 nCPM)
- TMEM255B: (cell type enhanced, 110.3 nCPM)
- TMEM273: (cell type enhanced, 62.2 nCPM)
- TMEM88: (cell type enriched, 143.3 nCPM)
- TMTC1: (cell type enhanced, 721.6 nCPM)
- TNFRSF10D: (cell type enhanced, 308.3 nCPM)
- TNXB: (cell type enhanced, 19.0 nCPM)
- TSPAN11: (cell type enhanced, 32.2 nCPM)
- TSPAN18: (cell type enhanced, 118.2 nCPM)
- TSPAN7: (cell type enhanced, 249.8 nCPM)
- TSPEAR: (group enriched, 53.7 nCPM)
- VAMP5: (cell type enhanced, 291.4 nCPM)
- VEGFC: (cell type enhanced, 160.3 nCPM)
- VWF: (cell type enriched, 1630.6 nCPM)
- WFS1: (cell type enhanced, 117.4 nCPM)
- WWTR1: (cell type enhanced, 781.1 nCPM)
- XAF1: (cell type enhanced, 153.5 nCPM)
- ZNF366: (group enriched, 99.6 nCPM)
- ZNF521: (cell type enhanced, 562.9 nCPM)
- ZSCAN4 (zinc finger and SCAN domain containing 4): (cell type enhanced, 2.8 nCPM)

Gene class: Elevated expression in Endothelial cells (cell type group)
